Organism: Homo sapiens
Source: DIANA-TarBase v9 (part 2 of 3)

Targets supported by HITS-CLIP, continued:
THRB, THSD1, THSD8, THUMPD3, THY1, TIA1, TIAL1, TIAM2, TIE1, TIGD1, TIGD5, TIGD7, TIMCC, TIMELESS, TIMM10B, TIMM22, TIMM44, TIMM9, TIMP3, TK2, TLCD1, TLCD4-RWDD3, TLCD5, TLE1, TLE2,
TLNRD1, TLR3, TLR4, TM6SF1, TM7SF2, TM9SF3, TMC5, TMC6, TMC7, TMCC1, TMCC2, TMCC3, TMED7, TMED9, TMEFF1, TMEFF2, TMEM107, TMEM108, TMEM109, TMEM11, TMEM116, TMEM121B, TMEM128, TMEM129, TMEM131,
TMEM132B, TMEM132D, TMEM143, TMEM145, TMEM150A, TMEM150C, TMEM196, TMEM200A, TMEM203, TMEM208, TMEM231, TMEM237, TMEM254, TMEM256-PLSCR3, TMEM265, TMEM35A, TMEM39A, TMEM43, TMEM54, TMEM59, TMEM59L, TMEM65, TMEM69, TMEM87A, TMEM9,
TMEM91, TMOD1, TMOD3, TMSB10, TMT1A, TMT1B, TNC, TNFRSF11B, TNFSF15, TNK2, TNNC1, TNNI1, TNNI3, TNR, TNS3, TOB2, TOMM40, TOP2A, TOP3A, TOX, TOX3, TP53BP2, TP53RK, TP63, TPD52L2,
TPK1, TPM3, TPRG1L, TPT1, TPTE, TRAF5, TRAPPC11, TRAPPC14, TRAPPC2, TRAPPC3, TRERF1, TRHDE, TRIB2, TRIM27, TRIM3, TRIM33, TRIM37, TRIM39, TRIM5, TRIM59-IFT80, TRIM60, TRIM67, TRIP11, TRIQK, TRMO,
TRMT10B, TRMT2A, TRMT5, TRNT1, TRPC1, TRPC3, TRPM2, TRPM7, TRPV2, TSC2, TSC22D1, TSEN2, TSFM, TSHZ1, TSLIG2, TSLIG3A, TSPAN1, TSPAN11, TSPAN13, TSPAN18, TSPAN2, TSPAN7, TSPEAR, TSPOAP1, TSTD2,
TTBK2, TTC1, TTC13, TTC19, TTC21B, TTC39A, TTC7B, TTF1, TTLL7, TTN, TUBB1, TUBB2A, TUBB3, TUBD1, TUFM, TUG1, TUSC1, TUT1, TVP23B, TWF1, TWIST2, TXN2, TXNDC15, TXNDC16, TXNDC9,
TYMS, TYRO3, TYROBP, TYSND1, TYW3, UACA, UBA1, UBA6, UBA7, UBAC1, UBAC2, UBALD1, UBALD2, UBASH3B, UBE2B, UBE2D4, UBE2I, UBE2J2, UBE2L3, UBE2QL1, UBE2T, UBE2V1, UBE2V2, UBP1, UBQLN1,
UBQLN4, UBR1, UBR7, UBTD2, UBXN4, UBXN6, UCHL5, UCK1, UCKL1, UCP2, UGDH, UGT8, UIMC1, UMPS, UNC5A, UNC5C, UNC79, UNC80, UNG, UNKL, UPF3A, UQCC1, UQCR11, UQCRB, UQCRC2,
URGCP-MRPS24, USB1, USO1, USP16, USP25, USP28, USP30, USP32, USP35, USP44, USP48, USP49, USP53, USP6NL, USP7, USP8, USP9Y, UTP14A, UTP18, UVSSA, UXS1, VAMP4, VAMP5, VARS2, VASH1,
VASN, VAV2, VCAN, VDAC1, VEGFC, VPS13B, VPS36, VPS37A, VPS50, VPS53, VPS72, VSIG4, VSTM2L, VSTM5, VTCN1, VTI1A, VWC2, VWC2L, VWF, VXN, WASF3, WASHC2A, WASHC4, WBP1, WDCP,
WDFY3, WDHD1, WDR1, WDR13, WDR17, WDR18, WDR19, WDR20, WDR25, WDR26, WDR3, WDR45, WDR5, WDR54, WDR55, WDR7, WDR75, WDR76, WDR90, WHAMM, WIPF1, WLS, WNT5A, WRAP73, WRN,
WRNIP1, WT1, WWC2, WWC3, WWTR1, XIRP2, XKR4, XKR8, XKRX, XPNPEP3, XRN2, XXYLT1, XYLT1, YARS1, YES1, YIF1A, YIF1B, YTHDC1, YWHAE, YWHAH, ZBED1, ZBED8L, ZBTB1, ZBTB12, ZBTB16,
ZBTB43, ZBTB46, ZBTB7C, ZBTB8A, ZBTB9, ZC3H11B, ZC3H6, ZC3HAV1L, ZCCHC17, ZCRB1, ZDBF2, ZDHHC1, ZDHHC13, ZDHHC15, ZDHHC16, ZDHHC17, ZDHHC2, ZDHHC22, ZDHHC8, ZFAND4, ZFP1, ZFP14, ZFP37, ZFPL1, ZFTA,
ZFY, ZFYVE19, ZFYVE9, ZGRF1, ZHX1-C8orf76, ZIM2, ZMAT1, ZMAT2, ZMIZ2, ZMYM1, ZMYM3, ZMYND11, ZNF10, ZNF12, ZNF134, ZNF141, ZNF143, ZNF154, ZNF184, ZNF205, ZNF234, ZNF25, ZNF26, ZNF274, ZNF276,
ZNF280C, ZNF280D, ZNF284, ZNF296, ZNF30, ZNF324B, ZNF329, ZNF346, ZNF354C, ZNF358, ZNF365, ZNF385D, ZNF407, ZNF414, ZNF416, ZNF423, ZNF433, ZNF436, ZNF440, ZNF441, ZNF446, ZNF461, ZNF468, ZNF48, ZNF500,
ZNF502, ZNF510, ZNF516, ZNF527, ZNF530, ZNF546, ZNF548, ZNF557, ZNF558, ZNF568, ZNF572, ZNF575, ZNF579, ZNF583, ZNF593, ZNF595, ZNF608, ZNF610, ZNF619, ZNF620, ZNF625, ZNF638, ZNF641, ZNF653, ZNF662,
ZNF667, ZNF680, ZNF696, ZNF70, ZNF71, ZNF732, ZNF768, ZNF777, ZNF784, ZNF793, ZNF8, ZNF831, ZNF839, ZNF84, ZNF841, ZNF879, ZNF99, ZNRD2, ZNRF2, ZPR1, ZRANB1, ZRANB2, ZSCAN29, ZSCAN32, ZSWIM3

Targets supported by HITS-CLIP, Luciferase Reporter Assay, Microarrays, PAR-CLIP, qCLASH (1):
PGRMC1

Targets supported by HITS-CLIP, Luciferase Reporter Assay, PAR-CLIP (1):
- EZH2 (enhancer of zeste 2 polycomb repressive complex 2 subunit)

Targets supported by HITS-CLIP, Luciferase Reporter Assay, PAR-CLIP, Western Blot, qPCR (1):
- SOCS4 (suppressor of cytokine signaling 4)

Targets supported by HITS-CLIP, Microarrays (89):
DUSP9, GPR37, NUAK2, CAP1, LRIG1, CYB5R3, VAMP3, TIMM17B, CNNM4, IMPDH1, NAA15, TMEM164, PLAG1, PIK3C3, CHML, ROR1, NEK3, FGD6, SNX24, OSBPL10, COG5, DIDO1, SUV39H1, ABCC5, C3,
SRGAP2C, CXCL2, MRS2, A2M, SEMA3G, SCHIP1, TEX10, LTBR, ZDHHC3, PABPC4, NNMT, SPARCL1, UST, NOLC1, HEG1, PHKA1, SOX4, VAV3, NREP, ADAMTS5, WDR73, BIN3, PPT2, UTP20, TARBP2,
ACKR3, FKBP3, H1-2, NRBF2, JMJD4, IL6, SCG2, ZNF202, NR2F6, DCPH1, H2BC18, TBC1D4, S100A8, SLC2A14, ADCY9, MCAT, RAPGEF4, SLC17A5, NPR3, RABGGTB, TBC1D30, TNS1, DTX4, SLC19A3, GMPR2,
PARP12, ALKBH1, POLR3E, RASAL2, JAG1, TXLNG, PPAT, TAF5, PPAN, TNFRSF21, HBEGF, IER3, LMO7, ATP7B

Targets supported by HITS-CLIP, Microarrays, PAR-CLIP (234):
ABCC1, ABCF1, ABT1, ADGRE2, ADGRG1, AGPS, ALG8, ANKRD11, ARCN1, ARHGAP28, ARID1A, ARID3A, ARRB1, ARSJ, ASAP1, ASCC3, ASMTL, ATP6V1G1, BAZ1A, BCL9, BFAR, BIRC3, BMP2K, BTBD3, C19orf53,
CANT1, CAPN15, CCNF, CCNJ, CD46, CDC23, CDC25A, CDC34, CDK17, CDKAL1, CDKN1A, CEMIP2, CHD4, CHD7, CHST3, CLINT1, CLP1, CLUH, CNIH1, COA1, COLGALT1, COQ10B, COX10, CPA4, CPOX,
CRKL, CRYBG1, DBF4, DENND1A, DENND2B, DHX57, DICER1, DOCK5, DOLK, DPAGT1, DUSP10, E2F6, EIF2S3, EIF4E2, ERGIC2, ERO1A, ESRP2, FADS3, FLAD1, FNDC3A, FNDC3B, FOXO1, FRMD4A, FZD10, FZD3,
GALNT2, GAPVD1, GATA6, GATAD2A, GDAP2, GLMN, GNA12, GNPTAB, GPN1, H2BC8, HIVEP1, HMGA1, HMMR, ICAM1, IFNAR1, IGF2BP2, IMP4, IP6K2, IQCB1, ITGA5, KCTD5, KLF3, LAMC1, LGR4, LIFR,
LPCAT3, LRFN4, MACIR, MAPRE1, MAST4, MED13L, MED24, MIEF1, MIOS, MITF, MKNK2, MLXIP, MMACHC, MRPS2, MTF2, MTUS1, NARF, NAV2, NCOA3, NELFCD, NFKB2, NIPSNAP1, NKAPD1, NME6, NRAS,
NUP98, OGA, OSMR, OXA1L, P2RX5, PALM2AKAP2, PDCD11, PDHB, PDSS1, PGAP6, PHACTR4, PLAGL1, PLAGL2, PLCXD1, PLK2, PLOD2, PNRC1, POM121C, POU2F1, PPP4C, PRKAA2, PROSER1, PRRC2C, PSMD11, PSME4,
PXDN, RAB30, RB1CC1, RBM19, RBPMS, REL, RETREG3, RGS16, RIOX1, RIPK2, RNF111, RNF13, RNF44, RPAP1, RRP1B, RTCA, SACS, SEC24B, SEC31A, SEMA3C, SENP2, SGMS1, SINHCAF, SLC16A3, SLC19A2,
SLC25A32, SLC2A3, SLC5A6, SLC61A1, SLC7A6, SMAD7, SMARCA4, SNRPC, SNX5, SOAT1, STC2, STEAP3, STK17B, TAF5L, TCERG1, TEAD1, TEAD4, TES, TFAP2A, TFPI, TGFBR1, THAP12, THOC5, TLCD3A, TMEM131L,
TMEM147, TMEM41B, TNFSF10, TNFSF9, TPCN1, TRIB1, TSC22D2, TTI1, TTLL4, TWNK, UBE2D3, URB2, USP3, USP36, UTP25, VANGL1, VPS33A, VPS54, WARS2, WBP11, WDR33, XK, XPO4, ZBED4, ZBTB10,
ZBTB24, ZBTB39, ZFAND5, ZFHX3, ZFX, ZKSCAN8, ZNF200, ZNF267, ZNF281

Targets supported by HITS-CLIP, Microarrays, PAR-CLIP, TRAP, qCLASH (1):
MYC

Targets supported by HITS-CLIP, Microarrays, PAR-CLIP, Western Blot, qCLASH (1):
HMGA2

Targets supported by HITS-CLIP, Microarrays, PAR-CLIP, qCLASH (23):
- ALG3 (ALG3 alpha-1,3- mannosyltransferase)
- ATG9A (autophagy related 9A)
- CCNA2 (cyclin A2)
- CHD1 (chromodomain helicase DNA binding protein 1)
- COIL (coilin)
- DOCK4 (dedicator of cytokinesis 4)
- DYRK2 (dual specificity tyrosine phosphorylation regulated kinase 2)
- EIF3J (eukaryotic translation initiation factor 3 subunit J)
- GNG5 (G protein subunit gamma 5)
- IRS2 (insulin receptor substrate 2)
- KLF10 (KLF transcription factor 10)
- KPNA6 (karyopherin subunit alpha 6)
- PRDM4 (PR/SET domain 4)
- RHOBTB3 (Rho related BTB domain containing 3)
- RPS6KB2 (ribosomal protein S6 kinase B2)
- SLC20A1 (solute carrier family 20 member 1)
- SLC25A13 (solute carrier family 25 member 13)
- SMARCC1 (SWI/SNF related BAF chromatin remodeling complex subunit C1)
- TET3 (tet methylcytosine dioxygenase 3)
- THBS1 (thrombospondin 1)
- USP10 (ubiquitin specific peptidase 10)
- YOD1 (YOD1 deubiquitinase)
- ZFAND3 (zinc finger AN1-type containing 3)

Targets supported by HITS-CLIP, Microarrays, qCLASH (5):
CEBPD PICALM RPS6KB1 SLC35D2 TRAM2

Targets supported by HITS-CLIP, PAR-CLIP (3559):
PHF23, EMSY, IARS1, ZDHHC20, PPIF, PPFIA3, GEMIN5, TRIM8, EPG5, ITSN1, ZNF280B, NUSAP1, H2AX, PPARGC1B, SFSWAP, YTHDF3, SFT2D2, C17orf58, PNPLA6, CDC123, RECQL4, KRAS, ISG20L2, PGM3, EVI2B,
COL3A1, ZNF507, SLC30A6, ZZEF1, VASH2, STYXL1, SEPSECS, RNF146, SIKE1, SIRT2, CABLES1, ZNF410, ARHGAP27, EIF1AD, WDR47, SMAP1, PIP4K2B, IKZF2, FBXW5, ZNF622, UFL1, ZBTB7A, MYO19, NUDT3, AKAP13,
ABHD13, TAF10, SNAPC5, MAP3K7, CNST, CERS6, KBTBD4, WAPL, SYMPK, MRPL4, PTEN, NUCB1, XBP1, CAPN1, SCFD2, FZD1, SLC43A3, RFC1, MAPKAPK5, PIK3IP1, MYD88, NNT, GNAI2, PCYOX1, DESI1,
DCAF16, TRANK1, TAF4B, KLF9, JOSD1, EDIL3, RBM4, RNASEH2A, MAP3K11, TJAP1, SCMH1, RLF, IQGAP1, GLYR1, PATZ1, CRAMP1, NCOR2, PET100, TNPO2, PLEC, SLC25A44, DHX38, GRINA, PRAF2, MOV10,
RBM33, MYSM1, PLS1, BAG4, NETO2, MAP3K1, MEGF9, NDUFA3, UBE2H, LMNB1, CENPK, AP2M1, GAB1, BACE2, PITPNC1, FXYD5, DHX15, NACC1, GOSR1, RASSF5, CLN3, ZC3H18, RPA1, CDC5L, ZNF257,
TRIM56, MOSPD1, C7orf25, RAD54B, H2BC21, NEK7, MAT2A, SRSF10, ZNF518B, CTDSPL2, RC3H2, SERPINE1, PLA2G6, PIK3C2B, USF3, ARPC2, SLAIN2, BLTP1, EMP2, PTCH1, NECTIN4, GIT1, TBC1D24, GMEB2, ARF4,
ICMT, C5orf22, HCFC1, GOSR2, HR, FMNL2, POLG, HSPG2, FOXM1, TRIM28, YTHDF1, FOXRED1, FAM171B, PIP4K2C, PTBP2, CPT1A, RBBP4, MBNL1, ZFHX2, PCDHGA12, ZBTB2, PRPF38B, SNRNP40, UTP11, COG8,
LOXL3, CRIM1, DHTKD1, ANO1, PLXNA1, NUP210, CLPTM1, SEC16A, RTN4RL1, CCNI, GMPS, SLC9A6, CCDC25, BAZ2B, LYPLA2, FCF1, ABHD10, ALG10, BAP1, ACTR3, ONECUT2, ANKRD9, GABPB1, CALCOCO1, KDELR1,
UBE2Q1, TMC4, NPLOC4, CIP2A, ZNF57, ZSCAN22, YWHAZ, PRC1, XRN1, YBX1, ZNF85, NDST1, YTHDF2, RFX7, PEA15, AEN, ZXDC, HIRA, SF1, SRPK1, FDFT1, EPN2, TMEM132A, KBTBD3, CNP,
HSPH1, IQGAP3, CNN3, WFS1, SEMA4B, HOOK1, PHF1, FAR1, IL1A, RNF217, IGF1R, NTN1, MED29, MYCBP, NUPR1, INIP, UBAP2L, IPO9, LSR, IPO13, EPS15L1, GALNT18, ADNP, NCOA5, LARP4B,
RAB11FIP4, URM1, UBXN2B, SUZ12, SREK1, HYOU1, ADGRF1, ZNF148, GTF2A1, ATP2B1, SDHB, UBR3, ERI2, DNAJB14, TXNDC5, PPP3CC, ADGRL1, EPHA2, CELF2, MFSD11, COL6A2, NIFK, PLEKHA1, NSD3, CREB3L2,
TSPAN15, FHIP1B, SIGLEC1, SYNCRIP, YAF2, VPS26A, AP3S2, VPS45, BCL2, NSD2, HYCC2, PPP2R1A, FTO, SOX5, TIAM1, FBXO10, SYK, MLLT1, MAP4K2, TMX3, SLC27A4, PLEKHB2, H2AC12, USP24, SCAP,
SBNO2, DDX39B, GRAMD1A, POLR2B, TACSTD2, LTBP3, CHST15, CNOT6, SGSM2, PPP6C, RANBP3, CORO1C, ABCA3, TBR1, RHOC, ZNF567, ITIH5, TRAF7, G6PC3, ITPRID2, KLF12, ZYG11B, ITGB3, HCFC2, CYB561D1,
GPAA1, LMTK2, ATP1A3, COPG1, WDFY1, TSKU, CLTC, ERCC3, GSK3A, TPX2, DUSP18, ASH2L, BLOC1S4, SGPP1, VARS1, NFKB1, TMEM184A, MFSD8, TMEM101, ABI2, PRMT5, TMTC3, RHNO1, GUCY1A1, LRP5,
RALGDS, TRIM9, LAMC2, CLSTN3, XPO7, EOGT, DHX40, PPP1R13L, RBM23, DAB2IP, ODC1, BAX, PPP2R5D, AR, CDYL2, FNBP4, CLIC4, EMP1, MCM9, MICB, RPS24, RTL6, ZNF451, CDAN1, GGA3,
OGFRL1, FNTB, CFAP97, CLCN5, ACLY, ZSWIM1, CEP57L1, KAT6B, MRPL20, HSDL1, FREM2, STT3B, NSUN3, RHOT2, RNASEH2B, RNF139, TRIM36, IMMT, ILK, TMEM167B, FAT1, MEGF8, AP1G1, CSRNP3, SC5D,
ZNF865, VMA12, ABHD8, SEC23B, ASPH, RNF168, GJB3, CCNT2, SKIC2, DNAJC11, CORO1A, QRICH1, ATP8B1, LRRC20, FOXK1, RAB29, SEC63, IPO8, PIAS4, NKIRAS1, GAL3ST1, DERL2, SHOC2, ZDHHC9, ERP29,
ZHX3, SLC27A3, USP12, LTV1, SNX13, RAB12, TOM1L1, HMOX2, PI4K2A, MAPK8, RICTOR, GREM2, GRSF1, UCK2, CBLL1, TRPC4AP, SEC24D, SERPINB9, ALCAM, GPATCH8, TNPO1, SON, GBA2, NIPBL, PRKAB2,
FLCN, HPS1, EPC2, GXYLT1, SURF4, YLPM1, LIN52, GOLPH3, INPP5K, NAPB, SESN1, LRP4, ZNF687, SLC16A7, ADORA2B, RFFL, B4GALT1, FUT8, DRAM2, TOMM70, PEX2, SLC1A5, CSTB, ENO1, PNISR,
EEF2KMT, SEH1L, PXK, ATRX, GAS7, GRPEL2, CKB, GPAT4, APC, HNRNPF, LRATD2, MAN2A1, CTR9, POC1B-GALNT4, BRIX1, SPTBN1, ITGB4, ZNF230, MRPS25, LRCH4, ABLIM1, WDR59, NPAT, ILF2, C16orf46,
SNX4, SNRNP48, FGFR4, LPGAT1, FBXW7, CELSR1, DOT1L, PLEKHG4, BRCA2, UNC45A, CRTC2, TGFBR2, TLN1, COPZ1, RO60, ITPKB, ZNF480, XPR1, ADGRA2, CD151, NUP58, TMEM214, WRAP53, CECR2, TMEM259,
RPL4, CD81, SCNM1, NCOA1, GAA, DGKD, ARHGAP29, NAB1, FAF1, BOLA3, GPR63, WDR31, CASP4, CSTF2T, ACTL6A, CD59, GPNMB, TACC2, POFUT3, FLVCR1, SOCS6, CDK19, CLDN1, AKIRIN1, ENAH,
PMPCA, QPCTL, IGDCC4, WBP2, RAF1, BCAR3, COL18A1, TRMT10A, PODXL, LLGL2, PHF20, TMEM106A, SIAH1, RNF5, PPP2R2A, LRRC8A, PTPN4, PEDS1, TUT4, PRP4K, RHOA, PKM, MYO1E, PDE3A, NBDY,
GPX7, ZC3H14, POLR2D, BCAR1, SCYL2, LATS2, RNF213, TRIM24, PPTC7, ATF7IP, SMPD4, RAC1, ZNF792, PHB2, VTA1, KLHL21, EPN1, MLEC, PIP4K2A, PTTG1, AGO2, CENPO, TBCB, RTN3, FHIP2A,
GFM1, KCTD21, PTPRU, MDK, SEMA6B, MMS22L, LANCL2, SEL1L, ROBO1, SCYL1, TCOF1, YEATS2, ARHGAP35, DHX34, TOPBP1, MZT2B, CCNB1, TUBA1A, PIKFYVE, MRPS18B, PTPRK, AFG2A, CEP135, TMCO6, RAB11FIP1,
UBE2M, DCP1A, RPLP0, UBE4B, KLHL15, POMK, SREBF1, BLOC1S1, ILRUN, PLEKHM3, SRSF8, CYB5R4, EMC4, SPATA13, RHOG, ZNF211, DAPK3, SH3GLB1, CDK5RAP1, ELP2, ARFGAP1, LEMD3, SLC4A7, AMD1, ZNF384,
GNG12, HSP90B1, EAF1, ERGIC3, NR2F2, MED18, CSE1L, KIAA0586, MACF1, PCMT1, ACE, SLC25A37, SLC35E1, E2F3, DLGAP1, VPS37B, CARF, MAP3K3, ATP5PO, SRPRA, COPS3, TRAK1, SPRED2, SCAF1, NUMBL,
MDC1, CPD, TSNAX, EIF4A1, ASH1L, USP4, TBK1, TRAK2, GMIP, KIAA0513, OTUD1, CHPT1, DOCK6, ZNF354A, PHKA2, CLSTN1, VPS18, REPS1, RANBP2, DGKA, GSE1, EFCAB14, MSANTD3-TMEFF1, SLC11A2, CLIP1,
TBC1D9, PPP6R1, KIF3B, KXD1, ATP13A1, KSR2, PRRC1, MASTL, PAWR, KLHL42, UBE2J1, RDH11, RASSF7, SLC9A1, MAP2K4, DDX24, RNF25, PRMT1, CASZ1, BAIAP2, EIF4ENIF1, PRR5-ARHGAP8, ANPEP, ECHDC1, SF3A1,
CDH1, MEN1, SGK3, NISCH, TMEM181, ATP5F1A, MTHFD1, TXNRD1, ESRP1, PCSK7, TSPAN5, DCTN5, GTPBP4, CANX, HEATR5A, NOP2, DTD2, MGA, NUDT5, NOP10, AVL9, PPM1A, UNC13A, NEK9, SERINC2,
KMT5A, HNRNPUL1, NINJ1, MTCL2, MSANTD7, TUBG1, MAGI1, SPIRE1, IKZF4, P3H3, MARK4, ENSG00000284292, KLF8, WDFY2, SKIL, MARCHF6, RPUSD3, TLK2, BICRA, CPNE8, NT5C3B, SCYL3, LDLRAD3, STX16, NFYB,
MSI2, HOXB4, RNF130, ZFR, LARS1, PAQR8, HMGCS1, PLA2G12A, ZBTB20, SRCAP, PLEKHA3, YIPF5, DIPK1B, RGL2, MDFIC, VPS26B, ADCY1, ATF1, ANXA11, TRIM41, SENP1, TIMP1, FUCA1, CNOT12, PARP14,
NLN, TMEM185B, NUP50, GPAT3, TM9SF1, AMIGO1, GCOM1, MAU2, CD2AP, GNB1, WBP4, CHD2, ATG14, ZNF275, RBM25, PREX1, COPB1, CD47, COG4, SLC25A39, PROM2, SIRT1, HERC2, RPS15A, ZMYM4,
PRKDC, AFAP1, BCLAF1, CHMP7, FBL, AKAP11, GUF1, HLA-E, ZNF598, DNAJC16, LENG8, PPP1R2, SGK1, TRAPPC10, ASNS, CEP20, PEX1, GRHL2, SLC44A2, MOSPD3, PPP1R9B, CHP1, MGRN1, SLC1A4, CBX5,
ZSWIM8, TCTN3, PAPOLG, KAT2A, ENSG00000254692, PSME3, ABL1, EIF4B, AGRN, KDM5A, VAC14, CTPS2, TMBIM1, FBXO21, NHS, CDC6, STK16, PEX11B, CLU, KLHL5, IGDCC3, DNMT1, LETM1, SOS1, FGFR3,
AGPAT1, TMEM192, FARP1, PARVB, RAB10, RACK1, ABCB10, RTTN, APOOL, DAAM1, OPA3, ELAVL2, RPAP2, TNFRSF1A, LIX1L, KIAA0930, ARID3B, ZNF703, IPPK, FGD1, POLA2, MANEA, HDLBP, GNAO1, SLK,
TCF12, NR1D2, UBE2R2, ARL5A, POGZ, BNIP3L, LDB1, CGN, FAM193A, DNAJC1, FRY, IGSF9, EPC1, MRPL47, KDM3B, SH3BGRL2, DNAJC10, HERC1, DLGAP5, MPHOSPH9, CARS1, ELOVL1, DLGAP4, PDIA3, SMARCB1,
SEC24A, NFATC3, SPIN1, BAG6, OS9, GLRX3, PAG1, TMEM41A, RHOBTB2, EZR, LRIF1, NDUFS1, SLC50A1, SPRYD4, ABHD17C, XPNPEP1, MLLT10, RUSC1, AP2B1, TBC1D9B, S1PR3, PAXIP1, ARHGAP1, YBX3, MAP3K2,
SACK1G, CADM4, TRNP1, DCBLD1, CPNE1, DNMBP, FJX1, PRKAR2A, ZNF639, ATP13A2, MANBAL, VPS13D, SRM, RBFOX2, TAF2, ITPR3, LOXL2, RTKN, HNRNPA0, RCOR1, PFKM, PIP5K1B, TTYH2, MYO1F, CTNNB1,
BTAF1, LRRC1, EIF3B, WNK2, MAGT1, UCHL3, RSBN1L, CLPX, SERINC1, SARS1, ESYT1, PCDH7, SLC41A2, DPM1, SPATS2L, SYT1, ZNF724, BACH2, KMT5C, ALDH2, ICAM5, HECTD4, DNAJB6, ZNF100, INTS6L,
STOM, RIF1, LIMK1, ARHGEF7, SLC35B2, NUP62, IQSEC2, KLHL11, PFKFB2, IBTK, TMEM243, MFN1, NPHP3, TM4SF1, MRPS27, KDM5B, NEDD4L, CSRNP2, TAF3, ZNF644, VMP1, MEF2D, CDC42SE1, BMPR2, ERGIC1,
STAM2, KRIT1, TCF20, NDUFV2, FKTN, PLAUR, MRPS31, MPC2, KDM2A, PGM2L1, CDK12, EYA3, YY1, NPDC1, ENDOD1, LRRC42, FAM220A, ATG2B, OVOL1, SIK2, WARS1, CS, TMEM167A, PPHLN1, ABCA2,
ZDHHC5, ZNF609, NSUN5, PCDHA4, R3HDM2, EIF4A3, IRF9, GAN, SAP18, OTUB1, MCM6, AOC2, NKRF, INPPL1, MRPS35, NAA50, PWWP2A, IRF2BPL, DENND5A, LANCL1, BRD2, AK4, ONECUT3, CDK2, MARS2,
DCTN4, SCRN1, PSMG2, WDR81, KITLG, AP3D1, TP53BP1, SLC16A4, CBFA2T2, FSBP, LIMCH1, ZNF493, CCSAP, H6PD, KRT7, MANEAL, B4GALT5, E2F7, MTDH, TGFBI, FBXO42, NCLN, VPS13A, HIPK3, ZNF776,
B4GALT2, PPAN-P2RY11, HNRNPDL, ZBTB4, CCNT1, SCAMP1, ZDHHC23, GOLGA3, GCN1, NR2C2, ZCCHC8, PNO1, RAB3GAP2, LONP2, TOLLIP, ERBB2, PSMD6, SNX25, ZNFX1, ZC3H7B, USP11, NCS1, ELL, LOC112694756, TRAFD1,
SIK1, FUBP1, GPN2, XPOT, LY6G5B, LRRC41, KPNA3, DYRK1B, SCRIB, ZNF385A, RAB3A, WIPI2, SMURF2, HSPA13, ABHD4, STK40, TSPAN14, EP300, LTA4H, PTPRJ, SKI, CYRIB, NPNT, USP1, LRRC14,
FUBP3, NLRC5, TNFRSF11A, GRK4, TENT4A, STOML2, LRP6, ZNF207, CKAP5, FURIN, ATG4B, DHX30, SBNO1, RER1, NUMA1, INTS8, DUSP4, NECTIN2, VPS28, ICE2, PFKFB3, TMEM209, AAK1, UBN1, ADPRHL1,
TNFRSF10B, FZD7, ADH5, MYO1D, FZD8, RRBP1, ARAP1, CWC25, ARHGAP39, ATF2, POLR3G, GOLM2, ADGRL2, MED16, THAP2, MINK1, PLIN3, TIMM50, ANO8, PDE4B, PM20D2, EFR3A, PARPBP, BIVM-ERCC5, TESK1,
FBH1, CLMN, MFSD2A, FAM91A1, SAV1, CD99, ECH1, METAP2, KIF20B, RSF1, ZC3H3, PUS7L, STIP1, FUS, CTBP1, CREG1, EEF1G, TCF4, FBXO45, DFFA, NUP107, ERCC6, NUP188, THAP7, ZSWIM6,
DOCK1, CAPZB, ULK1, TMEM245, METAP1, PEAK1, E2F2, GTF2F1, UBQLN2, IFIH1, URB1, NOTCH1, ARID1B, ING3, NECTIN3, VEZF1, NPEPPS, RSKR, MYO18A, MCM5, ARG2, MYH14, ZNF746, NDUFA9, NDUFA7,
SLC16A13, SMPD1, BTG2, SLC22A23, SPTSSB, POLE2, RFTN1, MCM2, OSBPL3, CEP350, HIPK1, PRKACB, TAOK2, NHLRC2, STX3, RTRAF, RPRD2, SRRM1, SLC29A1, SCARA3, PHF20L1, BCOR, SND1, PIM1, SULF2,
M6PR, SOCS5, RNF20, C1orf115, ATXN1, PDE2A, SAMTOR, ITPR1, SNRPD1, ATRN, OTUD6B, CITED2, TSPAN3, POMT1, CAMSAP2, PPP1R18, NIBAN2, SCO1, ENSG00000198211, GFOD2, ZNF24, PRR11, IL17RA, CHTF18, TCEAL8,
MAP4K5, COMT, FBXO31, PSMD10, LAMA5, TASOR, PRUNE1, PPIL2, B4GALT6, ERN1, DSP, FOXN2, TNRC6B, SCAF4, GRK3, SNW1, MRFAP1L1, ABCC10, SPPL3, ZNF462, TRIM62, RTL8B, SPG11, PCIF1, MOAP1,
ZNF236, ZFYVE21, TTF2, CSPG4, GPR17, UBTF, APMAP, EI24, ZNF562, SEC24C, C2orf68, AATF, PTDSS1, MGAT4A, DLG1, MYO10, STK4, COX16, NLRP2, GPR108, VCP, XRCC5, FLNC, BRPF1, BAG3,
TSPYL1, USP15, KAT6A, GATA2, KIAA1958, EML4, ATG12, NARS1, FANCM, DAGLA, NOL11, LUC7L2, PEF1, DOK4, SERINC3, STX17, RBM10, LOC128125816, SMARCC2, CUL2, HNRNPC, PIEZO1, SERBP1, VIRMA, PRDM1,
CACFD1, DR1, TOR1AIP1, DCUN1D2, TMEM35B, NSD1, CLN6, SYNJ2BP, SLC30A7, C19orf47, ALDH9A1, EP400, SRGAP1, KMT5B, RNF121, LRP10, CHEK1, ZNF264, RBM47, ZER1, RNASEK, ANKRD12, SOX13, CTNND2, EXPH5,
ZNRF3, TINAGL1, MCL1, HS3ST3B1, PHF19, PHIP, EPHB4, ERBIN, RAVER1, PDCD4, FAM168A, EDEM1, RFWD3, MSL2, GEN1, RCHY1, SPINDOC, KLF4, FBXO22, DDI2, SLC25A23, FOXN3, SLC6A6, SLC71A2, SERINC5,
DPF2, BLTP2, SACM1L, LDLR, STBD1, ATP10D, MUL1, MYPN, RBM14, BPNT2, PTAR1, IL10RB, DEGS1, LDLRAD4, PPP1CB, RNF24, TMEM120A, AAR2, SUCO, ETS2, DHX33, KIF1B, ZCCHC24, OGDH, YIPF3,
GOLGA4, PEX13, HACD2, NT5DC3, KRT19, SLBP, WDR24, ATP1B2, ASB13, PPP2CA, ZMYM6, KPNA4, CYP2R1, HNRNPR, KIF5C, USP40, CDCA2, GPATCH2, MOB4, ZNF282, STIMATE, OSER1, CDIPT, ZNF736, LGALSL,
ALDH1A3, CRIP2, SLCO4A1, SKIDA1, SNX1, RBPJ, ADRB2, ZNF770, KIRREL1, CTSL, EXOC1, IRF2BP2, RBBP5, LRRC28, FKBP8, KLHL29, SETX, SRGN, ITGA2, RNF41, COL27A1, IQSEC1, EIF4G1, DUSP3, NUP205,
UBFD1, DYNC1H1, OXSR1, PITX1, LCLAT1, MFAP1, TM7SF3, LHX2, TRMT10C, CAPN7, CALR, CNNM2, ATP6V0E1, IREB2, ATL2, ATP6V1C1, RBM18, SNU13, KIF22, FOXP2, KDM2B, SPAG9, OGT, COX8A, OTUD5,
ENTREP3, CRBN, GPSM2, RAB3IP, NCK2, TECPR2, TUBGCP3, SRGAP2, RAB8B, SLC30A1, MPP2, MAPK8IP3, PDS5B, TDP1, SMYD5, PPP4R3B, BLTP3A, TMX4, TLE4, CHD9, RPP25L, MAN2B1, TSR1, AGO3, OSBPL9,
BAG1, CSPP1, GYS1, ZNF700, KLF6, FOXP4, TTC28, RNF138, ABHD2, MRPL34, NSF, NEO1, PDCD10, TRIM32, SHANK2, RTN4RL2, DTNA, ZCCHC2, SRRT, TNFAIP3, SDHAF2, RPS6, FAT4, ZNF708, LRCH3,
ATP6V0D1, GLG1, GRIN2D, USP34, SYPL1, IDH1, PHYKPL, CEP128, GSTM3, IGSF8, HNRNPL, ARIH2, GPT2, LBR, PPP1R7, TWSG1, ORC3, ZFHX4, SRP68, SMAD3, FOXP1, DPYSL5, L1CAM, ALMS1, TMPO,
S100PBP, CAMSAP1, CSNK1A1, PTGS2, EIF3L, SLC25A36, LAPTM4A, DIP2A, AMBRA1, EFNA3, NUDT16, MARVELD2, TRIM2, PPP4R3A, RRP12, RBM5, ARHGEF11, SIDT2, B2M, BSG, NPC1, PABPN1, SMYD4, CPSF6, PRSS8,
SLC20A2, HAUS2, RPL13A, ACADSB, TRABD, ANKRD40, TIPE1, SLC25A38, MED12, RNF26, SMARCAD1, SLC10A3, ZBTB33, GABARAP, RBM12, HOXC5, MEX3A, MAP4, TRIM38, CPS1, APLP2, LMBR1, GALNT12, TIRAP, DLG5,
NOL9, PLPP1, FAXC, ESD, ATF3, SLC16A14, SLC38A12, GNPNAT1, KBTBD8, SZT2, TBCC, ZNF804A, MTSS2, GYG1, TPP2, AP1B1, UBN2, MVP, RBM27, CERS2, CFLAR, ACTG1, IER5, IPO5, TFDP2,
CDC42EP1, KIF2A, UBR2, SLC35B1, SNAPC2, ACTR5, UQCRC1, CNOT4, CTHRC1, GJC1, PALS1, NBR1, GSTO2, HNRNPH2, UPF1, MXI1, RASL10B, ZMIZ1, ITPK1, NRP2, PPP1R12B, ODR4, PPP3CA, EDC4, MYO9A,
PLA2G15, SNAPC4, GPCPD1, DHX8, CAMSAP3, PI4KA, NCAPH, GET3, C1orf21, GPX8, GTF3C1, MAF1, ZNF626, MTMR6, TMEM154, PLD3, ELFN1, BAZ1B, MLLT3, SPNS1, SLC75A1, SLC25A22, MAPK6, CNTNAP1, CCSER2,
AKAP1, LYPD3, SPOPL, PNN, KDM4A, DPY19L4, DHX32, CAPZA1, ERG28, CPT1C, RNPEPL1, HIC1, B4GAT1, LONRF2, DORIP1, ATXN1L, CDK8, LARP4, DIS3L, ZNF891, ERC1, PDAP1, KIF3A, DUSP11, PCDHGB6,
PTPN9, SPON2, ATP11A, SETD1A, THADA, PFN1, PAFAH1B1, DDHD1, ZNF341, CTSA, ASF1A, RNF11, ADGRG6, NR4A1, ZZZ3, SFN, KLHL18, MAN2A2, FBXO3, CEP120, RAB22A, FARP2, HAUS6, SPAG7, CACNA1H,
RASA1, CWC22, MTCL1, PSMD14, ACVR2B, TSPYL5, ZNF431, PCGF3, PTPN23, TICRR, MAVS, RBM24, IER2, LMAN1, SEMA3F, RPS21, EIF5B, TUBGCP2, WDR6, CDK16, BZW2, CSDE1, CCSER1, ZNF592, DGAT1,
CAND1, INTS6, AP1M1, USF2, UNK, YWHAB, AHCYL2, PPP6R3, ADGRE5, ZNF219, OPLAH, CENPF, TMEM63B, SLC16A9, ARHGEF3, CCDC71L, WDR62, RBSN, HUS1, PIGS, AHCTF1, EDN1, CD82, CMTM7, SPTBN2,
MRPL22, PTPN11, ATG5, CASD1, CCNG1, EIF4EBP2, UBL3, ASTN2, KLHDC10, IRGQ, MDH2, CRCP, ZKSCAN1, RAD54L2, DAZAP1, SPPL2A, SMC4, PIP5K1C, VAPB, EEF2, CSNK1E, MBD5, TENT2, VPS11, BRD4,
HMGXB4, G6PD, PLEKHA8, TANC2, SMNDC1, SUN2, PALLD, MEX3C, TAGLN, SLC25A46, ANLN, SLC25A40, SNX17, EMC9, C8orf58, CABIN1, PKD1, PLEKHM2, AXL, PLEKHF2, ZNF256, SOCS7, BCAM, ANKHD1-EIF4EBP3, MTF1,
POLR1A, MITD1, LPAR1, CNOT6L, NFIC, ACTR1A, ELOVL5, GPD2, PSMB2, EDEM3, LMBR1L, ZFC3H1, ANKRD50, GSPT1, NMT1, SCAMP3, SREK1IP1, CCND2, RAB5B, DCC, RNF169, TBC1D14, LIG4, TUBB4A, SRSF11,
SPEN, SLC12A2, EFHD1, ZEB2, FBXO28, CALCOCO2, TMEM184B, KPNA1, PGS1, GPRC5A, DCLRE1A, CHD3, CRY2, ZNF532, FBXO46, TST, ZNF469, CDS1, SYF2, WDR43, PPM1K, MIDEAS, TMED10, DCP2, PDHX,
SMG8, MIA3, LMX1B, QKI, YBX2, ATP2A3, ELK4, SERPINH1, CCT8, STARD7, SP2, ETHE1, ARHGAP11A, LAMA3, RLIM, SRRD, DNM2, PAK6, RBM15B, PRLR, SEPTIN9, GPATCH2L, NSMCE2, AXIN1, ABCB9,
BAHCC1, ORAI3, KLHDC8B, VANGL2, YWHAG, CYB561, BIRC6, TLN2, CLPB, CHPF, STEAP4, MKLN1, PLK3, TADA2B, C22orf39, TUBB, PLBD2, FITM2, TRRAP, ACSL5, GRHL3, DCAF10, TSPYL2, GNS, REEP3,
ATOSB, KANSL1, PGK1, PLEKHG2, MED1, GRAMD1B, PCNX2, SPRYD7, SLMAP, CCP110, PGPEP1, USP38, PUM1, TRIM23, PARP9, TLE5, CPNE3, PSAT1, CASP2, SLC25A43, TMEM170B, BEND3, RELCH, CD276, ARHGAP23,
AHDC1, MCM3, PSMC3IP, CLOCK, PDK2, VAMP2, HNRNPUL2, FAM111B, VAT1, POFUT1, ZNF142, PRPF19, GLB1, GSR, MAPKBP1, GRK6, HSPA2, FZR1, MARCHF9, SRD5A1, ACBD3, ALG12, PPP2R5C, CNOT1, ARFGEF3,
ZNF426, SLC26A2, MYH10, PRMT2IP, PPP2R2C, PRKCI, CCNE2, LTBP1, MED13, AIF1L, MAG, SENP3, PNPLA2, SLC39A14, MTMR11, TMEM151A, YKT6, SWSAP1, LAMP2, MAP3K5, HMGXB3, NSFL1C, DSEL, ECD, CTCF,
ACAD8, TPPP, NRM, RAB21, RALGAPA2, MUC16, MSH6, RRAGA, RNF144B, LRRC8D, STON2, PIAS1, LRIG2, ZNF76, ACSL1, PAQR4, FMNL1, TRIM11, WAC, GFOD1, ANKRD27, CENPN, TMX1, ZBED6, PTRHD1,
DNAJC27, GTF2I, MIF4GD, SIN3A, MBD1, TRIM26, PABPC3, LMNA, BCL9L, BRD10, TOR4A, EXOC8, MRPL41, TMEM198, PAFAH2, NDC1, EXO1, CNOT11, MVD, STAT3, SENP5, ANKIB1, NDFIP2, KNSTRN, PHGDH,
RESF1, CISD3, YPEL2, MAP7D1, AREG, SLC35F6, DHPS, LRRC23, SRRM2, ELF4, MAPK8IP2, ALOX5AP, ACIN1, FYCO1, PLEKHG6, MIDN, ARF1, DNTTIP2, JMJD6, HDAC1, THOC2, ZNF697, ELOVL7, ZNF268, IFRD1,
TOR1AIP2, CNNM3, ASXL2, PIGQ, ANAPC13, SMG7, AP2A1, TMUB2, TTC9C, INF2, ATRAID, SOCS3, GIPC1, WASF2, CNOT7, TNFAIP1, ATP1A1, SMAD5, SEC13, SHANK3, ZNF710, ZNF805, MBTPS2, ZBTB11, GNA13,
ARHGEF26, DEDD, LPP, PNP, LRRC57, MAST2, ZMYM2, OSBPL8, WDR89, TOP2B, VEGFA, UBE2W, PACS1, FBRSL1, FDPS, COX14, RBL1, USP46, RARA, OSBPL11, SIMC1, ZNF623, PTGR2, DCBLD2, ATP6V1B2,
DYNC1LI1, GTF3C2, LITAF, ZNF43, SH3RF1, MSANTD2, MMP14, RAB3B, COL6A1, EEF2K, EHD1, PFAS, CNN2, FNIP2, DOCK9, DIAPH1, ACO2, SACK1D, DUSP1, NPEPL1, WNT9A, TMED7-TICAM2, RPS19, IL6ST, LUC7L,
RBM3, PKP4, TOMM20, APPBP2, PIP5K1A, FAM241B, COL4A2, BRK1, ECE1, IGF2BP3, SEMA4G, UBLCP1, SH3PXD2A, ZHX1, SUSD2, PFKL, MAP3K9, NT5C2, PTCD3, ARL6IP1, CDV3, ZBTB6, SGSH, OLA1, ZNF460,
GTF2B, SKA1, WDR36, MSMO1, UBE4A, TRIP12, RDX, SREBF2, ERLIN2, IFT22, WDR77, SCAI, GORASP2, UBA2, NCOR1, PRXL2C, DAG1, WDR46, TMX2, TIPARP, SLC25A11, ZBTB41, XIAP, PHF2, SPECC1,
DNAJB12, MBD3, ZBTB26, MEF2A, CLN5, NAA30, SESTD1, MFHAS1, ARPC5L, B4GALNT3, SLC46A1, DTL, NFIX, UBE2O, MAP3K8, ZNF106, TK1, FLNB, CPEB2, SAP30BP, R3HDM1, VPS25, LRRC59, TM9SF2, ZCCHC14,
CDCA4, PHLDB2, AURKA, ARHGEF1, RPN1, PCF11, ELFN2, FAM171A2, DCK, TMTC4, PTPN18, ZDHHC18, TDRD7, ZIC5, MPDZ, ILF3, ACER3, THBS3, SPTLC2, AURKB, PDPR, PRKAR2B, CSNK1G1, KCTD3, FOSL2,
DTX2, ITM2C, CTPS1, XPO5, TNKS2, VAPA, IRF3, ZC3H13, COPB2, NCOA2, TRIM71, RITA1, THRAP3, LPCAT4, MTCH1, FAM8A1, TGFBR3, ZNF160, RAPH1, PARS2, MMS19, NIN, SH2B3, RCC1, MAFB,
MAN1A2, ADCY6, MTMR3, NOP56, HTT, SMC3, FBXL4, ANXA1, CTDSPL, PHF6, ANKH, WASL, SAFB, SNRNP200, KAT5, KCNK6, GPR39, SPECC1L, ZCCHC3, RBM48, TGS1, AMER1, METTL16, MAPK1, EPS15,
ATF6B, WWC1, DNAH1, ALPK3, NUP93, RNPEP, GPR180, CDCP1, DYRK1A, SLC39A6, ARMC8, MYO5A, SEPTIN11, CCAR1, ETV3, SUPT5H, LYST, CAPRIN1, ARGLU1, ZBTB5, PITPNM2, MTX3, STXBP3, ARHGAP5, PHLDB1,
TXNDC11, GABRB3, PDIA6, NUP160, INPP5A, BDP1, VPS4A, AUTS2, FBN2, FBXO8, MAST3, TRAPPC8, BTBD7, F2RL1, PABIR2, CLK2, NCDN, RPS6KA4, RNF103, NLK, AIP, ERAP1, MCC, ITM2A, ADAM10,
MKKS, CSNK2A1, TNKS, EIF3D, ZNF765, SLC38A1, CTDSP2, NOM1, FAM117B, MNT, REEP5, DNA2, SLC38A2, ZNF587, DCLRE1B, PATL1, DNAAF9, ANP32E, MON1B, POLR3A, TBC1D2B, SIPA1L1, SETD2, AKAP8, NLGN1,
RBM39, DPH3, PRKCZ, CDC42BPA, DDX3X, CALU, AXIN2, NACC2, CMAS, NGFR, PBX3, NUCKS1, EHMT1, DNAJB9, RAB5C, TMF1, EVI5, TET1, PABIR1, PRAG1, ERLIN1, ZSCAN20, ABRAXAS2, C6orf136, SEC14L1,
KCNH3, SMURF1, RPL31, TUFT1, PDXK, ENTPD6, EAPP, TMEM25, ESPL1, CEP295, IST1, C6orf62, RAB14, FAM89B, SRSF7, SMG1, UBXN7, ZNF382, KBTBD2, PCBP2, UHMK1, SLC30A9, PTPN1, USP45, ANKRD49

microRNA: hsa-miR-98-5p
